regulation of protein polyubiquitination
Mus musculus, Gene Ontology annotations

Any process that modulates the frequency, rate or extent of protein polyubiquitination.

Identifier: GO:1902914
Synonyms: regulation of protein polyubiquitinylation; regulation of protein polyubiquitylation
Parent terms: is a regulation of protein ubiquitination
Regulates: regulates protein polyubiquitination
Child terms with annotated genes: regulation of protein K48-linked ubiquitination (6); regulation of protein K63-linked ubiquitination (15); regulation of protein linear polyubiquitination (2); negative regulation of protein polyubiquitination (9); positive regulation of protein polyubiquitination (23)
Aspect: biological process
Evidence codes: IEA electronic annotation; ISO sequence orthology

Genes annotated directly (1):
- Foxf2 (forkhead box F2): involved in, IEA; ISO

Further genes annotated to more specific terms (34):
Ube2n Plaa Ube2d1 Hamp2 Skp2 Parp10 Marchf7 Ube2v1 Gabarap Nod2 Birc3 Gps2 Ttc36 Ppia Trim44 Sash1 Spsb4 Rnf40 Xiap Ptpn22 Fbxo4 Ripk2 Tcf25 Birc2 Dysf
Cep63 Kctd10 Ddx3x Nmi Hamp Cul3 Ube2v2 Stk33 Prkn
